Organism: Arabidopsis thaliana
Source: Gene Ontology annotations
Aspect: biological process
Evidence codes: IBA biological aspect of ancestor; IGI genetic interaction; IMP mutant phenotype

Genes annotated directly (16):
- SHV2 (COBRA-like extracellular glycosyl-phosphatidyl inositol-anchored protein family): acts upstream of or within, IMP PMID:16367956
- CPL3: acts upstream of or within, IMP PMID:18305006
- GEM (GRAM domain family protein): acts upstream of or within, IMP PMID:17450124
- BIN2 (Protein kinase superfamily protein): acts upstream of or within, IGI with GSK1, SKdZeta PMID:24771765
- MRH2 (Armadillo/beta-catenin repeat family protein / kinesin motor family protein): acts upstream of or within, IMP PMID:16367956
- MRH6 (Adenine nucleotide alpha hydrolases-like superfamily protein): acts upstream of or within, IMP PMID:16367956 | involved in, IBA
- LRL1 (LJRHL1-like 1): acts upstream of or within, IMP PMID:26486447
- MRH1 (Leucine-rich repeat protein kinase family protein): acts upstream of or within, IMP PMID:16367956
- AUX1 (Transmembrane amino acid transporter family protein): acts upstream of or within, IGI with GN, EIN2 PMID:17084699
- LRL2 (LJRHL1-like 2): acts upstream of or within, IMP PMID:26486447
- SHV3 (PLC-like phosphodiesterase family protein): acts upstream of or within, IMP PMID:16367956
- EIN2 (NRAMP metal ion transporter family protein): acts upstream of or within, IGI with GN, AUX1 PMID:17084699
- MYB66 (myb domain protein 66): acts upstream of or within, IMP PMID:21914815
- ANL2 (Homeobox-leucine zipper family protein / lipid-binding START domain-containing protein): acts upstream of or within, IMP PMID:21421418
- GN (sec7 domain-containing protein): acts upstream of or within, IGI with AUX1, EIN2 PMID:17084699
- BST1 (DNAse I-like superfamily protein): acts upstream of or within, IMP PMID:16367956 | involved in, IMP PMID:11041890; IMP PMID:15863435

Genes annotated directly: involved in, IBA (4):
ETC2, TCL1, TCL2, TRY

Further genes annotated to more specific terms (119):
ABCB4, ACT1, ACT11, ACT12, ACT2, ACT3, ACT4, ACT7, ACT8, AGD1, AGP14, AL6, ARAC5, AT1G01910, AT1G24620, AT1G48550, AT1G71410, AT1G74800, AT1G76880, AT2G01060, AT2G18840, AT2G41970, AT2G42100, AT2G42170, AT3G01730,
AT3G02242, AT3G06440, AT3G11600, AT3G43960, AT3G56930, AT3G57630, AT4G16444, AT4G17810, AT4G21060, AT4G30260, AT4G35987, AT5G06270, AT5G41950, AT5G49680, AT5G51310, AT5G61350, AT5G63220, ATCSLB05, AtHB23, BHLH32, CIPK13, CIPK18, COW1, CSLD2, CYSC1,
D6PK, DFB, DL1, DL3, EMB3011, ETC1, EXPA7, GCP2, HAM1, HAM2, HAM3, HB16, HKL1, IBR1, IBR10, IBR3, KT1, LRL3, maMYB, MAP18, MOP10, MYA2, NRAMP2, P4H13, P4H2,
P4H5, PEN3, PI-4KBETA1, PI-4KBETA2, PID, PIN3, PIN6, PIP2;4, PIP5K3, PME3, RAC3, RHD4, RHD6, RHL1, RHS13, RHS8, RLP48, ROP2, ROPGEF11, ROPGEF4, RPN10, RRA1, RRA2, RRA3, RSH2,
RSH3, RSL1, RSL2, RSL4, TCTP, TOPP8, TOPP9, TUBG1, UBP14, UTr7, VLN4, VTI13, XEG113, XIB, XIG, XIH, XIK, XXT5, ZFP5

GO term: root hair cell differentiation
The process in which a relatively unspecialized cell acquires specialized features of a root hair cell.
Identifier: GO:0048765
Parent terms: is a root epidermal cell differentiation; is a trichoblast maturation
Child terms with annotated genes: root hair initiation (20); root hair cell development (114)
